Organism: Saccharomyces cerevisiae S288C
Source: Alliance of Genome Resources disease annotations
Evidence codes: IEA electronic annotation

Associated genes (4):
- AQY1 (Aqy1p): implicated via orthology, IEA based on Aqp2 (Mmu)
- RCY1 (Rcy1p): implicated via orthology, IEA based on Exoc5 (Mmu)
- SEC10 (exocyst subunit SEC10): implicated via orthology, IEA based on Exoc5 (Mmu)
- YLL053C (uncharacterized protein): implicated via orthology, IEA based on Aqp2 (Mmu)

Disease: obstructive nephropathy
A kidney disease characterized by kidney damage and dysfunction resulting from urinary tract obstruction.
Identifier: DOID:0070314
Synonyms: CON; congenital obstructive nephropathy
Parent terms: is a kidney disease
